Organism: Drosophila melanogaster
Source: FlyEnrichr library GO Biological Process GeneRIF Predicted zscore
Set type: genes predicted for the term from their co-expression with genes already linked to it

Genes (30):
ago, Apc2, asl, Caf1-55, Cdc6, Cep135, CoRest, Cp190, Cul1, Dcp-1, egg, FLASH, HDAC1, Hel25E, Hmr, Kebab, Klp67A, mbt, Mcm10, mod(mdg4), MRG15, pea, polo, polybromo, Prp40,
pzg, Sfmbt, Su(var)3-9, sub, Utx

Set: heterochromatin organization (GO:0070828)
